negative regulation of fatty acid biosynthetic process
Saccharomyces cerevisiae S288C, Gene Ontology annotations

Any process that stops, prevents, or reduces the frequency, rate or extent of the chemical reactions and pathways resulting in the formation of fatty acids.

Identifier: GO:0045717
Synonyms: down regulation of fatty acid biosynthetic process; down-regulation of fatty acid biosynthetic process; downregulation of fatty acid biosynthetic process; negative regulation of fatty acid anabolism; negative regulation of fatty acid biosynthesis; negative regulation of fatty acid formation
Parent terms: is a regulation of fatty acid biosynthetic process; is a negative regulation of fatty acid metabolic process; is a negative regulation of lipid biosynthetic process
Regulates: negatively regulates fatty acid biosynthetic process
Aspect: biological process
Evidence codes: IDA direct assay; IGI genetic interaction; IMP mutant phenotype

Genes annotated directly (1):
- CSR1 (Csr1p): involved in, IDA PMID:17803462; IGI with HEM1 PMID:17803462; IMP PMID:17803462
